# spinocerebellar ataxia 37

Organism: Rattus norvegicus
Source: Rat Genome Database disease ontology annotations
Evidence codes: ISO sequence orthology

An autosomal dominant cerebellar ataxia that is characterized by progressive ataxia and dysarthria, presenting in mid-adulthood, and has material basis in mutation to the DAB1 gene.

Genes annotated directly (1):
- Dab1 (DAB adaptor protein 1): ISO from OMIM; ISO from ClinVar PMID:25741868

Identifier: DOID:0050984
Synonyms: SCA37; spinocerebellar ataxia type 37
Parent terms: is a autosomal dominant cerebellar ataxia
